Organism: Mus musculus
Source: Alliance of Genome Resources curated wild-type expression
Aspect: anatomical structure
Further genes annotated only to more specific terms: 3830

Genes expressed here (12):
- Cbx2 (chromobox 2): (TS21, RNA in situ) PMID:9312051
- Cux1 (cut-like homeobox 1): (TS21, RNA in situ) PMID:8840273
- Eml4 (echinoderm microtubule associated protein like 4): (TS23, RNA in situ) PMID:17196341
- Il11ra2 (interleukin 11 receptor subunit alpha 2): (TS23, RNA in situ) PMID:7813775
- Kif3a (kinesin family member 3A): (TS20, RNA in situ) PMID:11331403
- Kif3b (kinesin family member 3B): (TS22, RNA in situ) PMID:11331403; (TS21, RNA in situ) PMID:11331403
- Kif3c (kinesin family member 3C): (TS20, RNA in situ) PMID:11331403
- Mc1r (melanocortin 1 receptor): (TS19, RNA in situ) PMID:29316344
- Ptpru (protein tyrosine phosphatase receptor type U): (TS20, RNA in situ) PMID:9510027
- Rbl1 (RB transcriptional corepressor like 1): (TS19, RNA in situ) PMID:9150384; (TS20, RNA in situ) PMID:9150384; 1 more
- Ring1 (ring finger protein 1): (TS21, RNA in situ) PMID:9312051
- Sox6 (SRY (sex determining region Y)-box 6): (TS17, RNA in situ) PMID:7567444; (TS15, RNA in situ) PMID:7567444

Structure: ventricular layer
Identifier: EMAPA:35209
Parent terms: part of central nervous system
Child terms with annotated genes: neural tube ventricular layer (112); spinal cord ventricular layer (490); brain ventricular layer (3784); future brain ventricular layer (3178)
